Organism: Homo sapiens
Source: Gene Ontology annotations
Aspect: biological process
Evidence codes: IEA electronic annotation; ISS sequence or structural similarity

Genes annotated directly (2):
- CARTPT (CART prepropeptide): involved in, IEA
- HCRTR2 (hypocretin receptor 2): involved in, ISS; IEA

Further genes annotated to more specific terms (4):
CRH NLGN1 NPS PTGER1

GO term: regulation of circadian sleep/wake cycle, wakefulness
Any process that modulates the rate, frequency, or extent of the wakeful phase of the circadian sleep/wake cycle. The wakeful phase is the part of the circadian sleep/wake cycle where the organism is not asleep.
Identifier: GO:0010840
Parent terms: is a regulation of circadian sleep/wake cycle
Regulates: regulates circadian sleep/wake cycle, wakefulness
Child terms with annotated genes: positive regulation of circadian sleep/wake cycle, wakefulness (4)
